diacylglycerol cholinephosphotransferase activity
Bos taurus, Gene Ontology annotations

Catalysis of the reaction: CDP-choline + 1,2-diacylglycerol = CMP + a phosphatidylcholine.

Identifier: GO:0004142
Parent terms: is a CDP-alcohol phosphatidyltransferase activity
Aspect: molecular function
Evidence codes: IBA biological aspect of ancestor; IEA electronic annotation; ISS sequence or structural similarity

Genes annotated directly (2):
- CEPT1 (choline/ethanolamine phosphotransferase 1): enables, IEA; IBA
- CHPT1 (choline phosphotransferase 1): enables, IEA; ISS; IBA
